# PMC4935227 F2

Organism: Homo sapiens
Source: Enrichr library PFOCR Pathways 2023
Set type: genes read from a pathway figure of a published paper
Resource: https://pfocr.wikipathways.org/

Genes (10):
DVL2, ERBB4, GLI1, HYAL2, RUNX2, SHH, SMO, SRC, TNF, WWOX

Study: PMC4935227
